PMC3348545-NIHMS263168-supplement-3.pdf-62-ZNF648 ZNF648
Homo sapiens, Enrichr library Rummagene transcription factors

Study: PMC3348545
Set type: gene sets mined from supplementary tables of open-access papers
Resource: https://rummagene.com/

Genes (48):
IVNS1ABP, RGS18, RGS1, KCNT2, HMCN1, NIBAN1, B3GALT2, DHX9, PLA2G4A, APOBEC4, TPR, TSEN15, RGS8, LAMC2, CFHR2, SWT1, CFH, PTGS2, CDC73, GLUL, UCHL5, ARPC5, NPL, NMNAT2, RGS13,
SHCBP1L, RNASEL, EDEM3, RNF2, LAMC1, CFHR1, PRG4, CFHR4, TEDDM1, COLGALT2, CFHR3, GLRX2, TRMT1L, PDC, RGL1, NCF2, ODR4, RO60, RGS21, BRINP3, RGS16, RGS2, SMG7
